THBS3 (Homo sapiens): relations recorded in MSigDB transcription factor motif sets

THBS3 has its expression controlled by CBFA2T2; CBFA2T3; EBF2; FOXO1; FOXO4; LEF1; MAZ; MYOD1; NF1; PAX4; RFX1; RREB1; RUNX1; SF1; SP1; SRY; TCF3.